Organism: Xenopus tropicalis
Source: Alliance of Genome Resources disease annotations
Evidence codes: IEA electronic annotation

Associated genes (1):
- cep85l (centrosomal protein 85kDa-like): implicated via orthology, IEA based on CEP85L (Hsa)

Disease: lissencephaly 10
A lissencephaly characterized by variably delayed development, mildly to moderately impaired intellectual development and language delay, seizures, brain features consistent with neuronal migration defects that has material basis in heterozygous mutation in the CEP85L gene on chromosome 6q22.31.
Identifier: DOID:0112229
Synonyms: CEP85L-RELATED CONDITION; LIS10
Parent terms: is a lissencephaly; is a autosomal dominant disease
